CAMK1G (calcium/calmodulin dependent protein kinase IG)
Homo sapiens, KEA3, ARCHS4.coexp library

Content: genes co-expressed with the kinase across public RNA-seq samples

Co-expressed genes (300):
SCAMP5, SYT11, SH3GL2, DNAJC6, CALM3, NRSN2, SRCIN1, CACNG3, GABBR2, AK5, CA11, B3GAT1, ADCY5, APBB1, ATP13A2, JPH4, CHST1, HRH3, NMNAT2, PRKAR1B, TPPP, SCN8A, PSD3, CDH22, CELF3,
HAPLN4, EPB41L1, PNCK, RBFOX1, SLC17A7, FBXL16, SEPTIN5, BSN, ARNT2, MAP1A, DLGAP3, NCDN, TOM1L2, MTURN, SMIM10L2A, TMEM179, ARHGEF9, RBFOX3, BRSK1, SNCB, IDS, RIMS3, LMTK3, FAIM2, NAPB,
ABR, LINGO1, GRIN1, FBXO41, MAPT, BRSK2, MAPRE3, PHF24, MAPK8IP1, KCNN1, CEND1, SPTBN2, NRGN, SYNGR1, CLVS2, GALNT17, ATP2B2, NAP1L5, ADGRB1, CHN1, STXBP1, CASKIN1, CALY, GNG3, NYAP1,
ELFN2, MGAT3, PNMA3, PNMA8A, HPCA, CADM3, CLCN4, STX1A, SLC25A22, UNC5A, MPPED1, SPTBN4, KLC2, HCN2, GABRD, CAMK2B, PPFIA3, AGAP3, DYNC1I1, TMEM151B, PPP3R1, NSG2, PPFIA4, CRACDL, DDN,
ANKRD24, DLGAP1, TMEM59L, PRRT2, SEZ6L2, NAP1L2, CLSTN3, APLP1, IQSEC3, ANK2, MBP, FBXO44, PDZD4, ATP6V0E2, PRRT1, PDXP, SH2D5, RTN3, DNM1, ADAM22, UNC13A, OPCML, LMTK1, RAP1GAP, PNMA2,
CAMKK1, DLG4, DOCK3, CAMKK2, ENO2, PI4KA, AGAP2, RAB6B, SCN2B, NAP1L3, KIAA1549L, SHC3, ARHGDIG, THY1, MAP2, ATP6V0A1, HPCAL4, FAM131B, CALM1, ATP1A3, ABCA2, RUNDC3A, GDI1, CTNND2, SLC9B1P4,
PREPL, STMN3, ADCY1, CLSTN1, OLFM1, PDE2A, PGBD5, KNDC1, CLIP3, NDRG4, JPH3, MAPK11, CDK5R2, RIMS4, KIF5A, SVOP, SLC6A17, CHRNB2, LRTM2, CACNG7, KCNT1, ARHGEF4, PAQR6, HSPA12A, TMEM130,
ADGRL1, APBA1, KCNQ2, NPTX1, SLC8A2, PACSIN1, TAFA5, CPLX1, SHANK1, THRA, SYNGR3, KCNS1, SYN2, PSD, RPH3A, MGAT5B, LRRC4B, DGKZ, SYN1, KCNJ9, SNPH, SCN1B, RCAN2, CAMK2N1, CDK5R1,
ASPNAT, VSNL1, MAPK8IP2, ZNF365, GNAO1, GPR162, ASPHD1, B4GAT1, ADGRB2, SOWAHA, KCNA2, RASGRF1, IQSEC2, TEF, SULT4A1, FAM219A, NSF, LGI3, MAPK8IP3, MAP3K10, PLEKHB1, CTXN1, SCN4B, RAPGEF4, PRKCZ,
TCEAL6, SNAP91, CAMKV, SLC12A5, GALNT9, ADAM11, DIRAS2, NGEF, SCN2A, PHYHIP, TUBB4A, KCNC1, TTBK1, REEP2, CNTNAP1, STX1B, RTN1, PIANP, GAS7, SNAP25, PITPNM3, TOLLIP, GABRG2, SLC22A17, FRMPD4,
SV2A, PRKCG, SYP, CRTC1, RNF112, GNG7, ATP2B3, SV2B, PALM, ST8SIA3, KCNH3, DIRAS1, LYNX1, CHRM1, FAM163B, NRXN2, KIF3C, NPTXR, CHD5, PTPN5, NDRG2, PIP5K1C, RAB3A, DLG2, VAMP2,
CREG2, CABP1, LY6H, PNMA8B, KCNJ4, IGSF8, PPP2R2C, NCS1, TMOD2, CTNNA2, GPR158, GABBR1, KIAA0513, KIF1A, RGS7BP, ARHGEF25, TMEM151A, SMIM10L2B, RUSC2, DUSP8, SLC25A23, CAMK2A, PDE1B, SEPTIN3, CPLX2
